Organism: Homo sapiens
Source: Harmonizome dataset ClinVar Gene-Phenotype Associations 2025
Set type: phenotype
Association: gene-phenotype associations by crowd-sourced curation
Measurement: genetic association by literature curation

Genes (7):
- AGXT (alanine--glyoxylate aminotransferase)
- ATP6V1B1 (ATPase H+ transporting V1 subunit B1)
- GRHPR (glyoxylate and hydroxypyruvate reductase)
- NHERF1 (NHERF family PDZ scaffold protein 1)
- SLC12A1 (solute carrier family 12 member 1)
- SLC34A1 (solute carrier family 34 member 1)
- SLC3A1 (solute carrier family 3 member 1)

Gene list: Nephrolithiasis
Formation of stones in the KIDNEY. (Experimental Factor Ontology, EFO_0004253)
Link: https://www.ncbi.nlm.nih.gov/medgen/C0392525
